Gene list: mitochondrial membrane
Species: Homo sapiens
Database: Harmonizome dataset GO Cellular Component Annotations 2025
Description: Either of the lipid bilayers that surround the mitochondrion and form the mitochondrial envelope. (Gene Ontology, GO_0031966)
Link: http://amigo.geneontology.org/amigo/term/GO:0031966
Set type: cellular component
Association: gene-cellular component associations from curated gene annotations
Measurement: association by literature curation

Genes (596):
ABCB10, ABCB6, ABCB7, ABCB8, ABCD1, ACACB, ACAD11, ACAD9, ACADM, ACADVL, ACSL1, ACSL3, ACSL4, ADCK1, AFG1L, AFG3L2, AGK, AGPAT4, AGPAT5, AIFM1, AIFM2, AIFM3, ALAS2, ALDH18A1, ALPL,
AMBRA1, ANGEL1, APOO, APOOL, APP, AQP8, ARMC12, ASPNAT, ATAD1, ATAD3A, ATCAY, ATP5F1A, ATP5F1B, ATP5F1C, ATP5F1D, ATP5F1E, ATP5MC1, ATP5MC2, ATP5MC3, ATP5ME, ATP5MF, ATP5MG, ATP5MGL, ATP5MJ, ATP5MK,
ATP5PB, ATP5PD, ATP5PF, ATP5PO, ATPAF1, ATPAF2, ATXN3, AURKAIP1, BAD, BAK1, BAX, BBC3, BCL2, BCL2A1, BCL2L1, BCL2L10, BCL2L11, BCL2L2, BCS1L, BID, BMF, BNIP1, BNIP3, BNIP3L, BOK,
BPHL, C11orf65, C19orf12, CABS1, CASP8, CCDC51, CCNI, CDS2, CHCHD1, CHCHD3, CHCHD6, CHDH, CIBAR1, CISD1, CISD2, CKMT1A, CKMT2, CLPX, CLU, COA1, COA3, COA5, COASY, COQ10A, COQ10B,
COQ2, COQ3, COQ4, COQ5, COQ6, COQ7, COQ9, COX10, COX11, COX14, COX15, COX16, COX18, COX20, COX4I1, COX4I2, COX5A, COX5B, COX6A1, COX6A2, COX6B1, COX6B2, COX6C, COX7A1, COX7A2,
COX7A2L, COX7B, COX7C, COX8A, COX8C, COXFA4, CPT1A, CPT1B, CPT2, CRLS1, CYB5A, CYB5B, CYB5R3, CYCS, CYP11A1, CYP11B1, CYP11B2, CYP1A1, CYP24A1, CYP27B1, CYP2E1, DAO, DARS2, DCAKD, DELE1,
DHFR2, DHODH, DLGAP3, DMAC1, DMAC2L, DMPK, DNAJC11, DNAJC15, DNAJC19, DNAJC30, DNM1L, ECSIT, EFHD1, ENDOG, ETFDH, EXD2, EXOG, FATE1, FBXL4, FECH, FIS1, FLVCR1, FLVCR2, FOXO3, FOXRED1,
FUNDC1, FUNDC2, FZD9, GADD45GIP1, GCAT, GDAP1, GDNF, GHITM, GK2, GPAM, GPAT2, GPD2, GPER1, GRPEL1, GRPEL2, GSDMD, HADHA, HADHB, HAX1, HCCS, HIGD1A, HINT2, HMOX1, HOOK2, HSD3B1,
HSD3B2, HSPA9, HSPD1, IFI27, IFI27L1, IFI27L2, IFI6, IKBKE, IMMP1L, IMMP2L, IMMT, IRGM, KCNK9, KGD4, KMO, L2HGDH, LDHB, LDHD, LETM1, LGALS3, LPIN1, LRRK2, LYRM7, MAIP1, MAOA,
MAOB, MAPKAP1, MARCHF5, MAVS, MCL1, MCU, MCUB, MCUR1, MED12, MFF, MFN1, MFN2, MGARP, MGST3, MICOS10, MICOS13, MICU1, MICU2, MICU3, MIEF2, MIMS2, MIURF, MOAP1, MPC1, MPC1L,
MPC2, MPV17, MPV17L2, MRPL1, MRPL10, MRPL11, MRPL12, MRPL13, MRPL14, MRPL15, MRPL16, MRPL17, MRPL18, MRPL19, MRPL20, MRPL21, MRPL23, MRPL24, MRPL3, MRPL30, MRPL32, MRPL33, MRPL34, MRPL35, MRPL36,
MRPL37, MRPL38, MRPL39, MRPL4, MRPL40, MRPL41, MRPL42, MRPL43, MRPL44, MRPL45, MRPL46, MRPL47, MRPL48, MRPL49, MRPL50, MRPL51, MRPL52, MRPL53, MRPL54, MRPL55, MRPL57, MRPL58, MRPL9, MRPS10, MRPS11,
MRPS14, MRPS15, MRPS16, MRPS17, MRPS18A, MRPS18B, MRPS18C, MRPS2, MRPS21, MRPS22, MRPS23, MRPS24, MRPS25, MRPS26, MRPS27, MRPS30, MRPS31, MRPS33, MRPS34, MRPS35, MRPS5, MRPS6, MRPS7, MRPS9, MRS2,
MSTO1, MTARC1, MTARC2, MTCH2, MTERF3, MTFP1, MTG1, MTG2, MTLN, MTX1, MTX2, MUL1, MYO19, MYOC, NDUFA1, NDUFA10, NDUFA11, NDUFA12, NDUFA13, NDUFA2, NDUFA3, NDUFA5, NDUFA6, NDUFA7, NDUFA8,
NDUFA9, NDUFAB1, NDUFAF1, NDUFAF2, NDUFAF3, NDUFAF4, NDUFAF5, NDUFAF6, NDUFB1, NDUFB10, NDUFB11, NDUFB2, NDUFB3, NDUFB4, NDUFB5, NDUFB6, NDUFB7, NDUFB8, NDUFB9, NDUFC1, NDUFC2, NDUFS1, NDUFS2, NDUFS3, NDUFS4,
NDUFS5, NDUFS6, NDUFS7, NDUFS8, NDUFV1, NDUFV2, NDUFV3, NEU4, NGRN, NIPSNAP2, NLRX1, NME3, NME4, NME6, NNT, NRAS, OGDH, OMA1, OXA1L, PAM16, PARL, PDE2A, PET100, PGAM5, PGRMC1,
PHB1, PHB2, PIGBOS1, PINK1, PLA2G4A, PLA2G4B, PLA2G4C, PLD6, PLEKHN1, PLSCR3, PMAIP1, PMPCA, PPOX, PPP2R2B, PPTC7, PRNP, PRODH, PRODH2, PTCD3, PTRH2, QTRT1, QTRT2, RAB11FIP5, RAB32, RAC2,
RARS2, RCC1L, RDH13, RHOD, RHOT1, RHOT2, RMDN3, RNASE3, RNF144B, ROMO1, RPS27A, RPS3, RSAD2, RTN4IP1, SAMM50, SCO1, SCO2, SDHA, SDHB, SDHC, SDHD, SDSL, SEPTIN4, SFXN1, SFXN2,
SFXN3, SFXN4, SFXN5, SHMT2, SLC22A14, SLC22A3, SLC22A4, SLC25A1, SLC25A10, SLC25A11, SLC25A12, SLC25A13, SLC25A14, SLC25A15, SLC25A16, SLC25A18, SLC25A19, SLC25A2, SLC25A20, SLC25A21, SLC25A22, SLC25A26, SLC25A27, SLC25A28, SLC25A29,
SLC25A3, SLC25A32, SLC25A33, SLC25A37, SLC25A38, SLC25A39, SLC25A4, SLC25A42, SLC25A46, SLC25A47, SLC25A5, SLC25A51, SLC25A6, SLC29A3, SLC30A2, SLC30A9, SLC35A4, SLC39A9, SLC41A3, SLC44A1, SLC44A2, SLC8A3, SLC8B1, SLC9B2, SMDT1,
SMIM20, SMIM26, SMIM30, SPART, SPATA18, SPATA19, SPG7, SPIRE1, SQOR, SRC, STARD7, STING1, STMP1, STOML2, SURF1, SYNJ2BP, TAFAZZIN, TAMM41, TIGAR, TIMM10, TIMM10B, TIMM13, TIMM17A, TIMM17B, TIMM21,
TIMM22, TIMM23, TIMM29, TIMM44, TIMM50, TIMM9, TIMMDC1, TMEM11, TMEM126A, TMEM126B, TMEM14A, TMEM14B, TMEM14C, TMEM160, TMEM177, TMEM186, TMEM223, TMEM242, TMEM65, TMEM70, TOMM20, TOMM22, TOMM34, TOMM40, TOMM5,
TOMM6, TOMM7, TOMM70, TPGS1, TRABD, TRAF3IP3, TRAP1, TRMT10B, TSPO, TSPO2, TTC19, TUFM, TYMS, UBA52, UBB, UBC, UCP1, UCP2, UCP3, UFL1, ULK1, UQCC1, UQCC2, UQCC3, UQCC4,
UQCC5, UQCC6, UQCR10, UQCR11, UQCRB, UQCRC1, UQCRC2, UQCRFS1, UQCRH, UQCRQ, USP30, VAT1, VDAC1, VDAC2, VDAC3, VPS13A, VPS13C, VRK2, YME1L1, YWHAE, ZNFX1
